# Joubert Syndrome 16

Organism: Drosophila melanogaster
Source: Alliance of Genome Resources disease annotations
Evidence codes: IEA electronic annotation

A Joubert syndrome characterized by molar tooth sign on brain imaging, oculomotor apraxia, variable coloboma, and rare kidney involvement that has material basis in homozygous mutation in the TMEM138 gene on chromosome 11q.

Associated genes (1):
- CG13999 (uncharacterized protein): implicated via orthology, IEA based on TMEM138 (Hsa)

Identifier: DOID:0110985
Synonyms: JBTS16; TMEM138-RELATED CONDITION
Parent terms: is a Joubert syndrome
